CAMK1G (Homo sapiens): relations recorded in curated interaction databases

CAMK1G interacts with CAMK1 (IntAct/BioGRID) [PMID 32707033]; CAMK1D (IntAct/BioGRID) [PMID 26186194, 28514442, 33961781]; CDC45 (IntAct/BioGRID) [PMID 21988832]; FLNA (IntAct) [PMID 32814053]; GRN (IntAct) [PMID 32814053]; HSP90AA1 (BioGRID) [PMID 22939624]; HSP90AB1 (IntAct) [PMID 22939624]; KIF1B (IntAct) [PMID 32814053]; KRTAP10-1 (BioGRID) [PMID 32296183]; KRTAP10-8 (IntAct/BioGRID) [PMID 32296183]; MAT2A (IntAct) [PMID 32814053]; PJA1 (BioGRID) [PMID 21461837]; RFWD3 (IntAct/BioGRID) [PMID 28514442, 33961781]; WFS1 (IntAct) [PMID 32814053]; ZBTB44 (IntAct/BioGRID) [PMID 28514442, 33961781].